Gene set: positive regulation of proteasomal ubiquitin-dependent protein catabolic process (GO:0032436)
Species: Caenorhabditis elegans
Database: WormEnrichr library GO Biological Process 2018
Set type: genes annotated to a Gene Ontology biological process

Genes (17):
- ari-2 (putative E3 ubiquitin-protein ligase ariadne-2)
- ari-1.4 (Ariadne domain-containing protein;RBR-type E3 ubiquitin transferase)
- C17H11.6 (RBR-type E3 ubiquitin transferase)
- F56D2.5 (RBR-type E3 ubiquitin transferase)
- ari-1.1 (E3 ubiquitin-protein ligase ari-1.1)
- gsk-3 (Glycogen synthase kinase-3)
- kin-19 (Casein kinase I isoform alpha)
- nipi-3 (Protein nipi-3)
- mbk-2 (Dual specificity tyrosine-phosphorylation-regulated kinase mbk-2)
- ari-1.3 (RBR-type E3 ubiquitin transferase)
- ari-1.2 (RBR-type E3 ubiquitin transferase)
- tag-314 (RING-type domain-containing protein)
- Y49F6B.9 (RBR-type E3 ubiquitin transferase)
- F56D2.2 (RBR-type E3 ubiquitin transferase)
- cdk-1 (Cyclin-dependent kinase 1)
- pdr-1 (E3 ubiquitin-protein ligase parkin;RBR-type E3 ubiquitin transferase;Ubiquitin-like domain-containing protein)
- zyg-11 (Early embryogenesis protein zyg-11)
